Organism: Homo sapiens
Source: Harmonizome dataset GO Cellular Component Annotations 2015
Set type: cellular component

Genes (13):
LBR LEMD2 LEMD3 P2RX1 P2RX2 P2RX3 P2RX4 P2RX5 P2RX6 P2RX7 SUN1 SUN2 TMEM43

Gene set: integral component of nuclear inner membrane
The component of the nuclear inner membrane consisting of gene products and protein complexes that have some part that penetrates at least one leaflet of the membrane bilayer. This component includes gene products that are buried in the bilayer with no exposure outside the bilayer. (Gene Ontology, GO_0005639)
Link: http://amigo.geneontology.org/amigo/term/GO:0005639
